peroxisome biogenesis disorder 5A
Homo sapiens, Alliance of Genome Resources disease annotations

A Zellweger syndrome that has material basis in homozygous mutation in the PEX2 gene on chromosome 8q21.

Identifier: DOID:0080480
Synonyms: PBD5A; Peroxisome Biogenesis Disorder 5A (Zellweger)
Parent terms: is a peroxisomal biogenesis disorder; is a Zellweger syndrome
Evidence codes: IAGP association of genotype and phenotype; IEA electronic annotation

Associated genes (1):
- PEX2 (peroxisomal biogenesis factor 2): implicated, IAGP | implicated via orthology, IEA based on Pex2 (Dme)
